Hepatitis C virus HC-J7: curated Gene Ontology annotations
Source: UniProt-GOA
Evidence codes: ISS sequence or structural similarity

host cell cytoplasm (cellular component, GO:0030430)
- P27961 (Genome polyprotein): located in, ISS

host cell endoplasmic reticulum membrane (cellular component, GO:0044167)
- P27961: located in, ISS

host cell lipid droplet (cellular component, GO:0044186)
- P27961: located in, ISS

host cell mitochondrial membrane (cellular component, GO:0044191)
- P27961: located in, ISS

host cell nucleus (cellular component, GO:0042025)
- P27961: located in, ISS
